# negative regulation of regulatory T cell differentiation (GO:0045590)

Organism: Mus musculus
Source: miEAA, GO Annotations indirect mature

microRNAs (10):
mmu-miR-130b-3p, mmu-miR-128-3p, mmu-miR-124-3p, mmu-miR-301a-3p, mmu-miR-130a-3p, mmu-miR-5135, mmu-miR-210-3p, mmu-miR-9-5p, mmu-miR-24-3p, mmu-miR-7b-5p
